N-acetylglucosaminyldiphosphodolichol N-acetylglucosaminyltransferase activity
Xenopus laevis, Gene Ontology annotations

Catalysis of the reaction: UDP-N-acetyl-D-glucosamine + N-acetyl-D-glucosaminyl-diphosphodolichol = UDP + N,N''-diacetylchitobiosyldiphosphodolichol.

Identifier: GO:0004577
Parent terms: is a acetylglucosaminyltransferase activity
Aspect: molecular function
Evidence codes: IEA electronic annotation

Genes annotated directly (2):
- alg13l.L (ALG13, UDP-N-acetylglucosaminyltransferase subunit-like L homeolog): enables, IEA
- alg13.L (ALG13 UDP-N-acetylglucosaminyltransferase subunit L homeolog): enables, IEA
